Organism: Mus musculus (genes given as human orthologs)
Source: Harmonizome dataset MPO Gene-Phenotype Associations
Set type: phenotype
Association: gene-phenotype associations from phenotyping studies of knockout mice
Measurement: association by various assays depending on phenotype

Genes (28):
APOE ATOH7 BARHL2 BHLHE22 BMP4 CLCN7 DSCAM FKRP FSCN2 GNAT1 LAMA1 LARGE1 LGR4 LHFPL2 MAB21L1 MCOLN1 NPHP4 NR2E1 OTX2 PFDN5 POMGNT1 POU4F2 RORB RPL24 SAXO6
SEMA4A SOD2 TRIM2

Set: abnormal retinal inner nuclear layer thickness
anomaly in the thickness of the retinal layer which contains the cell bodies of bipolar, horizontal, and amacrine cells (Mammalian Phenotype Ontology, MP_0011996)
Link: http://www.informatics.jax.org/searches/Phat.cgi?id=MP:0011996
